# retinoic acid receptor signaling pathway (GO:0048384)

Organism: Danio rerio
Source: FishEnrichr library GO Biological Process GeneRIF Predicted zscore
Set type: genes predicted for the term from their co-expression with genes already linked to it

Genes (92):
pax9, yap1, ephb4b, ybx1, crabp2b, ism1, cdh2, amotl2a, selenon, ddx39ab, foxc1b, tbx16, dkc1, tbxta, wnt5b, sox11a, smarca4a, snu13b, fzd7a, gata2a, serpinh1b, smo, qkia, crabp2a, ccnd1,
vox, id1, sparc, etv5b, pcdh18b, hdac1, sox19a, ajuba, mmp14a, znf703, cyp26a1, pcna, ifitm5, ssrp1a, foxc1a, sox9a, gli2a, msgn1, tp53, smad1, cdk1, prp, elavl1a, eif1axb, net1,
ewsr1a, ube2ia, fbl, cdx4, col10a1a, tfap2a, cdkn1ca, dpy30, wls, eif4ebp3l, sdc2, ackr3b, bmp2b, fzd2, cdon, pbx4, snai1a, dlx5a, bmper, hes6, dlx3b, selenoh, dhfr, her7, ryk,
dld, sox2, sp5l, gpc4, boc, her1, arf5, arf1, dvl2, rac1a, fgf10a, nog1, dla, apela, psenen, sae1, snw1
